Organism: Homo sapiens
Source: Harmonizome dataset GeneRIF Biological Term Annotations
Set type: biological term
Association: gene-biological term associations from literature-supported statements describing functions of genes
Measurement: association by literature curation

Genes (136):
- TLR4 (toll like receptor 4)
- ANGPT2 (angiopoietin 2)
- WIF1 (Wnt inhibitory factor 1)
- PEPD (peptidase D)
- NOX4 (NADPH oxidase 4)
- NOS1 (nitric oxide synthase 1)
- THBS2 (thrombospondin 2)
- RNLS (renalase, FAD dependent amine oxidase)
- ENO2 (enolase 2)
- SELP (selectin P)
- RBP4 (retinol binding protein 4)
- MAPK1 (mitogen-activated protein kinase 1)
- FBLN1 (fibulin 1)
- MUC16 (mucin 16, cell surface associated)
- ADIPQTL3 (Circulating adiponectin QTL on chromosome 14)
- APOA1 (apolipoprotein A1)
- MMP1 (matrix metallopeptidase 1)
- CMA1 (chymase 1)
- CETP (cholesteryl ester transfer protein)
- PLAUR (plasminogen activator, urokinase receptor)
- ANGPT1 (angiopoietin 1)
- VCAM1 (vascular cell adhesion molecule 1)
- ADM (adrenomedullin)
- LDLR (low density lipoprotein receptor)
- IL18 (interleukin 18)
- AGER (advanced glycosylation end-product specific receptor)
- SPP1 (secreted phosphoprotein 1)
- BMP2 (bone morphogenetic protein 2)
- CNR2 (cannabinoid receptor 2)
- ICAM1 (intercellular adhesion molecule 1)
- MMP3 (matrix metallopeptidase 3)
- VWF (von Willebrand factor)
- NOD2 (nucleotide binding oligomerization domain containing 2)
- MTRR (5-methyltetrahydrofolate-homocysteine methyltransferase reductase)
- CYBA (cytochrome b-245 alpha chain)
- CXCL12 (C-X-C motif chemokine ligand 12)
- NOTCH1 (notch receptor 1)
- FGB (fibrinogen beta chain)
- F2 (coagulation factor II, thrombin)
- RETN (resistin)
- ELN (elastin)
- NOS3 (nitric oxide synthase 3)
- PLA2G7 (phospholipase A2 group VII)
- TNF (tumor necrosis factor)
- CCL2 (C-C motif chemokine ligand 2)
- CCN4 (cellular communication network factor 4)
- PCSK9 (proprotein convertase subtilisin/kexin type 9)
- SERPINA12 (serpin family A member 12)
- PTH (parathyroid hormone)
- PNPLA3 (patatin like domain 3, 1-acylglycerol-3-phosphate O-acyltransferase)
- MBNL1 (muscleblind like splicing regulator 1)
- TNFRSF11B (TNF receptor superfamily member 11b)
- TGFB1 (transforming growth factor beta 1)
- MMP9 (matrix metallopeptidase 9)
- CCL5 (C-C motif chemokine ligand 5)
- ITGAL (integrin subunit alpha L)
- S100B (S100 calcium binding protein B)
- LTF (lactotransferrin)
- MT2A (metallothionein 2A)
- APLNR (apelin receptor)
- ACE2 (angiotensin converting enzyme 2)
- CCR2 (C-C motif chemokine receptor 2)
- HIF1A (hypoxia inducible factor 1 subunit alpha)
- NPPA (natriuretic peptide A)
- PECAM1 (platelet and endothelial cell adhesion molecule 1)
- EDN1 (endothelin 1)
- DKK1 (dickkopf Wnt signaling pathway inhibitor 1)
- HAND2 (heart and neural crest derivatives expressed 2)
- AGTR1 (angiotensin II receptor type 1)
- ATP10D (ATPase phospholipid transporting 10D (putative))
- APOE (apolipoprotein E)
- ADIPOQ (adiponectin, C1Q and collagen domain containing)
- LPA (lipoprotein(a))
- PON1 (paraoxonase 1)
- KLK1 (kallikrein 1)
- MIR21 (microRNA 21)
- CNR1 (cannabinoid receptor 1)
- SORL1 (sortilin related receptor 1)
- NPY (neuropeptide Y)
- NKX2-5 (NK2 homeobox 5)
- IL6 (interleukin 6)
- PDGFB (platelet derived growth factor subunit B)
- PLA2G15 (phospholipase A2 group XV)
- ACE (angiotensin I converting enzyme)
- NAMPT (nicotinamide phosphoribosyltransferase)
- MMP2 (matrix metallopeptidase 2)
- SERPINE1 (serpin family E member 1)
- AHSG (alpha 2-HS glycoprotein)
- CCN2 (cellular communication network factor 2)
- TNNT2 (troponin T2, cardiac type)
- NF1 (neurofibromin 1)
- LTA (lymphotoxin alpha)
- MFGE8 (milk fat globule EGF and factor V/VIII domain containing)
- NPPC (natriuretic peptide C)
- SELPLG (selectin P ligand)
- IL1RN (interleukin 1 receptor antagonist)
- ADM2 (adrenomedullin 2)
- EFEMP2 (EGF-like fibulin extracellular matrix protein 2)
- SFTPD (surfactant protein D)
- LPL (lipoprotein lipase)
- CAVIN1 (caveolae associated protein 1)
- APLN (apelin)
- CD74 (CD74 molecule)
- TIMP1 (TIMP metallopeptidase inhibitor 1)
- SCARB1 (scavenger receptor class B member 1)
- PTPN11 (protein tyrosine phosphatase non-receptor type 11)
- ATP6AP2 (ATPase H+ transporting accessory protein 2)
- AVP (arginine vasopressin)
- OSM (oncostatin M)
- ATM (ATM serine/threonine kinase)
- JARID2 (jumonji and AT-rich interaction domain containing 2)
- AGTR2 (angiotensin II receptor type 2)
- PARP1 (poly(ADP-ribose) polymerase 1)
- TLR2 (toll like receptor 2)
- FASLG (Fas ligand)
- APOB (apolipoprotein B)
- ALOX5 (arachidonate 5-lipoxygenase)
- PTX3 (pentraxin 3)
- IL23R (interleukin 23 receptor)
- MTHFR (methylenetetrahydrofolate reductase)
- IL33R (interleukin 33 receptor)
- NPPB (natriuretic peptide B)
- MPO (myeloperoxidase)
- MAS1 (MAS1 proto-oncogene, G protein-coupled receptor)
- TNFRSF9 (TNF receptor superfamily member 9)
- CRP (C-reactive protein)
- CD40LG (CD40 ligand)
- FGF23 (fibroblast growth factor 23)
- IL2RA (interleukin 2 receptor subunit alpha)
- CD24 (CD24 molecule)
- F13A1 (coagulation factor XIII A chain)
- TNNI1 (troponin I1, slow skeletal type)
- MGP (matrix Gla protein)
- TNFSF11 (TNF superfamily member 11)
- VEGFA (vascular endothelial growth factor A)
- PON2 (paraoxonase 2)

Gene list: stenosis
